GO term: GTP 3',8'-cyclase activity
Species: Rattus norvegicus
Database: Gene Ontology annotations
Description: Catalysis of the reaction: GTP=(8S)-3',8-cyclo-7,8-dihydroguanosine 5'-triphosphate.
Identifier: GO:0061798
Parent terms: is a carbon-carbon lyase activity
Aspect: molecular function
Evidence codes: IBA biological aspect of ancestor; IEA electronic annotation; ISO sequence orthology

Genes annotated directly (1):
- Mocs1 (molybdenum cofactor synthesis 1): enables, IEA; IBA; ISO
